Organism: Schizosaccharomyces pombe
Source: Gene Ontology annotations
Aspect: molecular function
Evidence codes: IDA direct assay

Genes annotated directly (2):
- ade2 (adenylosuccinate synthetase Ade2): enables, IDA PMID:4708672
- hnt3 (aprataxin-like protein): enables, IDA PMID:26007660

GO term: GMP binding
Binding to GMP, guanosine monophosphate.
Identifier: GO:0019002
Parent terms: is a guanyl ribonucleotide binding; is a anion binding
